Gene set: Perinatal necrotizing enterocolitis
Species: Homo sapiens
Database: Enrichr library Jensen DISEASES
Set type: genes associated with a disease
Resource: http://diseases.jensenlab.org/

Genes (18):
TFF3, IL1B, CXCL8, SERPINH1, HSA-MIR-4793-3P, LY96, TLR4, IL6, HBEGF, PCLAF, IGIP, ZNF213, CRP, FABP2, GBA3, HSA-MIR-194-3P, GOT2, TLR2
